Organism: Canis lupus familiaris
Source: Gene Ontology annotations
Aspect: molecular function
Evidence codes: IBA biological aspect of ancestor; IEA electronic annotation

Genes annotated directly (2):
- APEX1 (apurinic/apyrimidinic endodeoxyribonuclease 1): enables, IBA; IEA
- APEX2 (apurinic/apyrimidinic endodeoxyribonuclease 2): enables, IBA; IEA

Genes annotated directly: enables, IEA (4):
- NEIL2 (nei like DNA glycosylase 2)
- RPS3 (ribosomal protein S3)
- A0A8I3MZF9
- TATDN3 (TatD DNase domain containing 3)

Genes annotated directly: enables, IEA; IBA (4):
- NEIL3 (nei like DNA glycosylase 3)
- APLF (aprataxin and PNKP like factor)
- NTHL1 (nth like DNA glycosylase 1)
- NEIL1 (nei like DNA glycosylase 1)

Further genes annotated to more specific terms (5):
ALKBH1, OGG1, POLB, XRCC5, XRCC6

GO term: DNA-(apurinic or apyrimidinic site) endonuclease activity
Catalysis of the cleavage of the C-O-P bond in the AP site created when DNA glycosylase removes a damaged base, involved in the DNA base excision repair pathway (BER).
Identifier: GO:0003906
Synonyms: abasic deoxyendoribonuclease activity; AP deoxyendoribonuclease activity; apurinic deoxyendoribonuclease activity; apurinic/apyrimidinic endodeoxyribonuclease activity; apyrimidinic deoxyendoribonuclease activity; deoxyribonuclease (apurinic or apyrimidinic) activity
Parent terms: is a DNA endonuclease activity
Child terms with annotated genes: class I DNA-(apurinic or apyrimidinic site) endonuclease activity (9)
